Organism: Saccharomyces cerevisiae S288C
Source: Gene Ontology annotations
Aspect: biological process
Evidence codes: IDA direct assay

Genes annotated directly (1):
- MAY24 (May24p): involved in, IDA (part of cellular response to hydrostatic pressure; has input TAT2) PMID:40601413

GO term: protein localization to plasma membrane raft
A process in which a protein is transported to, or maintained in, a location within a plasma membrane raft.
Identifier: GO:0044860
Parent terms: is a protein localization to membrane raft; is a protein localization to cell periphery
